# MTA3 (part 1 of 4)

Organism: Homo sapiens
Source: Harmonizome dataset ENCODE Transcription Factor Targets
Set type: transcription factor
Association: target gene-transcription factor associations by binding of transcription factor near transcription start site of gene
Measurement: transcription factor DNA-binding by ChIP-seq

metastasis associated 1 family, member 3.  (NCBI Entrez Gene Database, 57504)

Genes (10902):
CC2D1B, CPT1B, PIF1, UBE2S, NDUFB6, SPATA20, KIN, IMMP1L, TRIP10, ZBTB43, CCDC88C, CCDC38, TM7SF2, SNORD88C, EXOSC2, FLII, SNTB2, SNORD105B, GART, SEC61A1, ERMP1, BBS10, LOC100507373, GPR65, ANKRD17,
PSMC5, MIR148A, ZNF443, ABCB6, PHF2, MAP3K6, TMEM256-PLSCR3, BCL2L1, TMEM94, ICAM3, LIX1L, FAM117A, TANGO6, CORO7, UNC45A, LIMA1, CNOT3, CHD1L, C8orf44-SGK3, FSCN1, EEF1AKMT1, RPS6KA3, SNRPB2, NUDT21, MIR3615,
ATRAID, RGP1, SMU1, LOC344967, TBC1D5, SLC25A4, EPS15L1, OXCT1, CPNE8, ZNF414, METTL2B, H2AC19, SOS2, COA1, SNORA6, TAF3, SLC36A1, OSBP, LINC01816, CC2D2B, MBTPS1, NR2F1, LINC01011, RNFT1, HPS4,
LMAN2, TRAF2, PPA1, FBXW2, MAPRE1, ANKRD39, NUP88, DPH2, NUDT12, CDKN2AIP, IFT140, CMIP, TRIM21, GSTZ1, POLDIP3, WSB1, ACTR10, PIN1, CD302, MIR3960, SMPD1, JDP2, COMT, C16orf46, FDFT1,
CTBP1, OSTF1, ANKRD27, GGA2, THRAP3, TESK1, LAMTOR5, MST1R, EBP, DHODH, E2F1, PRPF38A, GTPBP3, VPS35L, ATP6V1E1, TTC36, GPR137C, INTS3, PARP3, LY75, POLR3C, PIAS4, PWP1, CCDC28B, METTL6,
MIR638, RRN3P1, ZNF18, TMEM33, NUDT15, COMMD1, INIP, ORAI1, DYNLL1, EIF3K, PIP4K2A, EIF5B, MIR4741, TRABD, CREB1, SELENOI, JPT2, NR2C1, IL2RB, LY9, COQ10A, GDF9, AXIN2, LMNB1, TOR1B,
RAB5A, HMSD, RCN1, DCAF11, ZNF213, METTL13, CTNS, EFNA5, CLIP1, STX18, YEATS4, TAX1BP1, NEK4, AMN1, VAC14, BBOF1, PDCD2, RBBP4, STK11, TBC1D22A, FBXO34, MPRIP, STK17A, ZFYVE28, CINP,
LOC284837, SRF, METTL22, THEM6, HMGXB4, MTNAP1, MAP4K3, ATP5PB, AIM2, KHDRBS3, M6PR, SFT2D1, ATF5, PTS, CXCR4, NKAP, WDR91, KIF3C, FCMR, SMUG1, RBM15, SNX2, MTHFR, PRKACB, NSMCE4A,
COX4I1, ANKAR, PTGES2, CUX1, TBC1D24, PPHLN1, RSRC2, FZD6, TMEM217, CIC, PLEKHB2, FRAS1, GPHRB, SKIL, LOC100506801, GUK1, PPM1F, CARD8, ATAD2B, SENP1, PEF1, PCBP1-AS1, FAM221A, TTC39B, SMIM11,
SEMA4B, WNT2B, AIG1, LDAH, SCFD2, ZNF211, ZBTB5, TTC21B, SIGLEC6, H1-0, DDB2, GDF11, RNF207, TTK, TP53I3, DOCK8-AS1, CAMK2G, KMT2A, MDK, ZNF24, WBP2, CCM2, POLR2M, COMMD7, BAG4,
POLR2F, LOC100505622, SRSF8, SYT5, PPIL2, SEMA4C, FIGNL1, EVC2, ELL2, PARP16, MED28, DHTKD1, FHIP1A, TMEM214, ST7-OT4, SLC39A10, CSE1L, H1-10, UBA2, AFF4, DHX34, SNORD104, STAT4, LCMT2, ENPP4,
SLMO2-ATP5E, TUT7, ZNF41, CGAS, ENY2, P3H3, PROSER3, HAR1A, FYRD1, POGK, PFKFB3, NAB2, DSCR9, KIF13A, TICAM1, WDR90, SETD1B, DLD, PREX1, ARRDC3, ZNF324, ST7, MR1, TRNAU1AP, C19orf44,
ARL11, ATP9B, PRPF18, STAG3L4, PLA2G12A, SLC22A4, ZNF442, EIF3J, S100A6, AFG3L1P, FN3KRP, BUB1B, RAD18, TMEM169, MND1, FBXO15, CDC123, JMY, ZNF205, PAFAH1B3, CENPK, BLM, LOC286367, TMEM156, SLF2,
TAX1BP3, SNORD50B, NIPSNAP3A, STYK1, VAV2, PIGZ, ZFP1, UBE2F, C9orf72, TMEM128, CENPS-CORT, PTPN13, FBXO24, MIR10A, VPS16, MIR4519, STK38L, TSPYL3, NDUFA10, MAN2B2, PHLDA3, BLTP2, COX10, PTPN11, ANKRD13A,
HNRNPD, CCNI, RFK, CHPF2, ANKRD40, GATAD2B, ATP5F1E, CRACR2B, ZNF195, PCYT2, SEPTIN2, ZNF426, RCBTB2, PPM1D, ARHGAP21, PDZD9, TNPO2, TRIM37, ACSL3, LOC440600, ZFAT, IGHMBP2, PUS1, ALG13, NUDT8,
BNIP3L, ZNF230, ACD, KCTD21, RAP1GDS1, KDM5A, EIF5A, NRDC, RPS6KB2, TTLL5, ZBTB14, EIF2AK3, VAMP8, ZNG1C, TMEM165, C10orf88, KYAT1, FKBP3, CXXC4, TSEN15, PGP, PPM1G, OR2T1, RAB11FIP1, MIR17HG,
FBXL19-AS1, CUL7, MOB1A, GDAP2, C2orf15, EEFSEC, MACROD1, EOLA1, MRPL49, LIPT1, MYL6B, DPY19L2P2, BTBD9, ACSL1, MAK, TMEM59, USP3, KTN1, EGOT, GGCT, LOC400548, H2AC12, HMG20B, SLC25A10, NKRF,
MIR3648-1, PRKCI, CIITA, SLC25A13, CRLF3, RBKS, ACTG1, CREB3L4, EPC1, SF3A3, ELAC1, HIPK2, PRELID3B, PSMA3, NOL10, QKI, RHEX, TTC9C, KCNA3, MLST8, TTC4, HELB, DHRS1, CIB1, CAHM,
NLRX1, SUMO1, NUP98, RFTN1, PORCN, BCL9L, ARHGAP11B, PLAG1, RLF, RETREG2, ADM5, TRPC4AP, COPZ1, SOCS7, MIEN1, C1RL-AS1, SLC67A2, UQCRB, NIP7, DNAAF19, DDR2, TMEM126B, YARS1, SMC4, SLC33A2,
BNIP1, CHURC1, PALB2, PUS7L, CENPP, RFWD3, RNF126, RTN4IP1, REM2, HAGH, RSPRY1, WNT5B, UBE2K, SLC25A23, CIRBP, CWC25, FBXL18, NUP107, DGKE, ZNF141, KIF20A, S100B, CYREN, RUNX3, NDUFA6,
TCF25, ALAS1, LPGAT1, HTATSF1, IL11RA, SNHG15, MAIP1, BTBD2, SLC16A3, ADAR, ILF2, TMEM69, LOC646626, PRR12, HSPE1, RPUSD1, PHF14, DCAF13, ADORA2A, ADSL, CDHR2, EGFEM1P, TOP6BL, SLC35F5, RBM7,
KDELR2, SYNJ2BP, FNDC8, NEK8, AP3D1, RNGTT, OSBPL3, TP53INP2, WDR7, GFM1, NCAPH, PDE7A, NUP205, CLIC3, HEMK1, TM2D3, DYNC1I2, NCK1, LOC149950, DIAPH2, NUCB1, TMEM106A, CIMAP3, PMF1-BGLAP, CCAR1,
SNX10, TXLNA, SSR2, SLC1A4, LOC644656, MIDEAS, LOC100507501, GHITM, MCOLN2, PSEN2, HPS6, CAT, PFDN5, TRMT44, HOXB2, KDM1B, PRAF2, ANP32E, AFG3L2, SCRN1, NR3C1, HEATR3, MTERF1, BBS7, KGD4,
TRIP4, CASP8, CASP10, GRIPAP1, CCDC83, PPID, CDV3, UBQLN1, MIR4736, LOC145783, INTS8, EIF2AK1, KIFC2, UBP1, ADCK5, DNAJC25-GNG10, MIR4649, PON2, HEXIM2, MDFIC, P2RY10, MFAP3, ZNF430, H3C2, CNIH2,
RBM10, GORAB, SSBP2, TEX261, RNF8, GGCX, STYX, CCDC9, TIPARP-AS1, DUT, ELOC, PSENEN, ZC3H7B, SPPL2A, TEN1, OGG1, RAD51, TERF2, C19orf53, MIR4674, SLC2A4RG, RGS9BP, SPSB3, DCK, PPP1R3G,
ZMYM1, UBXN1, NHLRC3, AUNIP, POLD2, RGS1, DDX18, GGN, POGLUT3, NCOA5, SEPTIN1, MIR671, H4C9, NPEPPS, DHX33, TTLL1, DENND4A, FAM20B, DUSP3, HNRNPL, HSD17B4, EML4, ZFAND4, RHBDD2, APOBR,
MIR937, SPOPL, SUN1, MTOR, CELF1, PHOSPHO2-KLHL23, CFAP298, DLX1, SNORD83B, VRK3, NSUN5, PDZD11, LRRC8D, DCLRE1A, POP7, LBH, PDSS1, PM20D2, PLEKHA3, FLCN, MTX3, GARS1, CAB39L, SPTBN5, PPAN,
HNRNPA2B1, MIR4777, AGO2, SESN2, FBXO4, MGAT4B, METTL27, B3GNT9, HAX1, FARSA, ELMO2, BRMS1L, C15orf62, FAF1, BAIAP3, GLI1, C11orf71, TBCK, ATP2C1, RELT, SETD2, PYCR2, SEPHS1, NDUFV2, FAM78B,
PPIG, TBC1D10B, TNFRSF1B, INSIG2, FHIT, SPRY2, MLH1, PUS7, FKRP, PWWP2A, SLC17A9, FLNB, FBXO30, KCTD11, DNAJC27, BUB1, TUT4, CFAP91, MIR4767, RPN1, DAGLB, MIR3975, HSF1, WDR83OS, TUBB6,
FAIM, SNORD95, C1orf53, MSMO1, FBXO45, RO60, LPCAT3, WDSUB1, MDH1B, BCL10, PCGF5, VGLL2, SNORA72, TBL2, CEBPB, DYNLT2, NCAPD3, SNORA64, LRRC73, SHKBP1, PTPN7, THG1L, FIP1L1, TIGD2, TNFRSF18,
BBS2, KANSL1L, CDK11B, PLSCR3, ATP1A1, MIR141, FNBP1, SLC25A42, MIR4647, CAMP, ZC3H13, LIN7C, SMG1, FUCA1, SUMF1, MEPCE, PLXNB3, CKAP2L, CTNNA1, CHCHD7, HAMP, SNORD16, SOD2, VIRMA, KDM3B,
BLOC1S5, CYB5D1, SETD6, HECTD1, PEX26, EXOSC4, WDR24, GPALPP1, LYPLA2, LSM14A, ANAPC15, ARMC5, ARIH2OS, MTG1, PCBP4, POLR1G, HECTD3, R3HCC1, PCGF2, ADCK2, FAM161A, COL16A1, HDAC1, MIAT, TRIAP1,
HCCS, MSANTD2, TELO2, FMNL1, FHL3, CHD9, FCRL4, KDM2A, TEX10, ANKRD13B, DRC5, TRAIP, XKR7, ZDHHC13, SPNS2, IFITM5, KPNB1, AVPI1, SNORD44, ABCA2, UROD, STRIP1, NFS1, NPRL2, ZNF224,
NUTF2, BTBD19, PARD6B, CCDC6, GMPR2, ZNF165, APOL2, METTL3, SELENOS, PLAGL2, MYCL, FASTKD4, TYW1B, MIR146A, RAI1, KPNA2, DPP8, PEX1, NPB, ACSL4, TMEM266, ECE2, POLR3D, STXBP5, AZI2,
PDPK1, CCDC102A, SIRT5, LRPPRC, FREY1, H2BC18, EXOC6B, EVA1B, TTC14, SLC3A2, SPEN, NUP42, MAMSTR, USP9X, CYCS, ABHD14A, TTBK2, CYP2U1, SNORD139, CLN3, LOC401052, NPTN, RIOX1, TEKTIP1, SLC38A2,
ASCC3, TUBGCP4, KLHL6, SMARCA5, SNRNP48, RBBP5, BKGD, RPL23A, NBR1, PGM2L1, NEXMIF, NQO2, RANBP3, RPL13A, NTN1, WDR44, NAA30, USP32, MRPS7, REXO1, AAR2, DIS3L, MRPL18, PPIF, URGCP,
COQ8A, UBE2H, LOC284023, ENOPH1, MIR345, SRP54, ARID3A, CEP83, AMD1, TOB2, TMEM87A, HELQ, RIF1, DPY19L4, WDR20, ANKRD13D, LOC100289495, FH, MYO1C, MGAT5, UNK, SIRT3, CCL1, MAF1, WDR70,
CDC73, CEP95, BCL7A, ALG3, OSBPL11, TAF4B, CCR4, KRCC1, DCLRE1B, ZCCHC4, GPR183, CFAP20DC, MIR4526, EMID1, DET1, MPV17, CCDC28A, TRMT10C, SWSAP1, EXD2, LINGO1, USP19, H2BC26, ATP5IF1, SORL1,
ARHGDIA, JOSD2, MIR3918, SCARNA13, RAB23, SCIMP, MST1, AAMP, SNORA3A, LINC00173, ANKRD36, ISOC2, SNORD51, ZNF227, MINK1, EMC3, SIAH2, NDST2, KTN1-AS1, IL4, SNORA61, MTMR12, PSMA3-AS1, PKIA, S1PR1,
UGGT2, RERE, PDCD5, PEX10, PPOX, MZT1, EFHD2, EP400, BCR, RBM34, HPF1, HSP90AB1, CCS, MXD3, ZNF20, PCED1B, MIR4658, PMS2P3, ERAP1, IBA57, SNU13, YEATS2, MS4A1, H2AC20, FANCL,
AP2A1, DNASE1L3, LHFPL2, PI4KB, NAPRT, OLMALINC, HMMR, MRPS17, ITPKC, C3orf62, HS6ST1, NAXE, IFI30, MRPL43, CAPN14, POLB, THAP2, ZBTB25, ATP5MC1, HAUS4, TNFSF13B, FAR1, MYD88, TMEM143, LRP10,
HEY2, IRGM, GPR157, TRMT10A, TSNAX-DISC1, LHFPL1, RPA1, HCST, FAM204A, MYLIP, RBM8A, C6orf120, ERBIN, ACBD3, LOC100507634, RALGAPA1, RNF41, BCOR, RHOB, ANGPTL6, MTO1, EGR3, MARCHF3, CDR2, SLC11A2,
SDF2, TRMT6, GEMIN7, DPEP2, NRAS, EMC9, LMAN2L, MRPL9, CITED4, MYL5, EZH2, CAMSAP1, ZMYM5, U2AF2, GRK3, STAM, CCNE2, CFL1, GRAP2, JTB, DNAJC17, MORC2-AS1, IQCE, ATAD1, THOC2,
DDX11L2, DAGLA, ITPA, PDSS2, TFEB, CHCT1, SAMTOR, GHRL, ERICH6, H2AC16, MIR3178, SVBP, C9orf40, MOB3A, COXFA4L2, KMT5A, MIR4258, DMPK, HEATR5A, PARP2, HEXA-AS1, PHAF1, IDI1, DHRS12, EIF3E,
RAD50, BST2, RBM19, TMEM201, ABCA3, NOP56, RBM27, ASPSCR1, PARP6, HELLS, EPN2, SLC44A1, WDR75, BIRC6, CCL27, MON2, PRPF6, LRP5, PBX2, UBE2D3, SNORD22, RASGEF1B, ZHX1, DNAJA3, LIN54,
CSNK1G3, PBLD, PARM1, NBN, TMEM106B, GBP6, PPP2R5D, RPL31, NUP58, TRIM35, HNRNPR, ATG4C, MAP2K7, GAK, SNORD49B, PHLPP1, MEX3C, PTPDC1, LOC100499489, LOC100505666, TMEM62, RANBP2, RSPH3, SH3BGR, BIRC5,
GMDS, JMJD4, THBS3, PARP11, C11orf65, RMC1, FAM227B, BUD31, RAD21-AS1, LYSET, NUDT4, MRPS18A, NT5E, CDC37L1, UBAP1, ARL6IP6, TSPYL4, TMUB1, LOC339807, PHRF1, ZDHHC1, STX17, LANCL1, SUDS3, PXN,
RHOD, GRPEL1, IPO13, RRAGB, CD244, MED14, MRPS35, PCNX1, SLC25A11, MORF4L1, ORC5, ZNF2, TBPL1, POLR3E, WDR12, MIR4738, MIR3928, PPP4R3B, CCDC25, APOBEC3B, RBM26, RAB24, POLA2, WIZ, ADAM10,
PER1, AHDC1, HSPB9, MED31, HOXA1, DAZAP2, PLAAT2, SCAMP3, DLL4, ECPAS, SYNJ1, SNORD24, DOCK8, SOS1, NUBP2, NENF, CD82, METTL8, RRP7A, PLP2, HEG1, SRA1, BCL2L10, UEVLD, SUCLG2,
RPS10, HPS3, BRD1, HP1BP3, SLC1A1, RAD51C, MIRLET7B, ZNF280C, GID4, CAMTA2, ABHD2, INO80C, EML6, BTN3A2, RAB26, KIF3A, ZNF271P, FANCG, NXT2, EXOSC5, TBC1D10A, SORD, STX16, PLEKHF1, THADA,
RPP25L, IER5, LOC100294362, TRNT1, ATPSCKMT, BORCS5, MCM3AP-AS1, EDC4, TM9SF2, ATL1, SPTBN4, CXCR3, SIRPA, SNRNP40, GPR55, IKZF2, NIPSNAP2, NOSIP, NEAT1, DFFB, NDUFAF8, IRF2BP1, SECISBP2L, DCXR, ESS2,
ARMC9, GRPEL2, PRKCH, EXOC3-AS1, TMEM107, ECH1, SYAP1, ACVR2A, PNPLA1, AFF1, EIF4E2, MOCS2, MX2, HMGN3, SNORA14B, LRBA, AGPAT3, STT3B, FABP5P3, MIR3609, NOL8, BAZ1B, CYB561D2, FBXO11, PIMREG,
ASAP1, RUVBL2, TIRAP, ABHD3, HGFAC, KLHDC10, EXOC5, SETX, ELAC2, GSK3B, STRAP, IL12A, SUGP1, MRPL30, RFNG, FBXL13, PRXL2A, LOC100131347, FCF1, JAK3, TSLIG3C, RXYLT1, ZNF107, NAPEPLD, SDR39U1,
TYK2, DBIL5P, CALCOCO2, NAT9, RLIG1, SMG8, LTBP1, RASSF7, NKIRAS2, PTGR3, ARPC1B, CDKAL1, ACBD4, HMGA1, RPL19, GIPR, RPAP2, EIF4EBP1, HBS1L, POGLUT1, LOC100289511, PACS2, HMOX2, SUGT1P3, DDHD1,
SARAF, FUT4, LIG1, GNA12, KDM6A, ENOSF1, ESCO1, VPS4A, NAA35, RPL28, RP9P, POLM, FBXW5, ATP5PO, IRF2BPL, DPH5, TRIM46, LIAS, CCT5, GJD3, PRRT2, COLCA1, CAGE1, TTI2, FECH,
RNASE6, NDUFA1, NDUFAF7, NECTIN2, YIPF4, PRKRA, IP6K1, SMAD3, AGAP3, HSP90B1, HACD4, COX14, RBM26-AS1, OTUD3, SGSH, SLC23A1, FRG1, RNF5P1, LOC100130987, MINDY3, LINC00426, ZNF252P, RBM12, PTPN23, GLB1L3,
CEP68, MEIS2, TMEM245, SMARCA4, KANK2, ZFP37, TXNRD1, SUSD1, DIP2B, DNAJC19, THYN1, HEXD, ABI3, TBC1D19, CD55, GOLGB1, SCP2, MTCH1, RACGAP1, MASTL, CPSF6, PHF5A, ABCA17P, MFSD2A, SUCNR1,
TPI1P2, LACC1, EXOC7, CARS2, AFG1L, ZNF160, CREBL2, NEK10, HDGF, SNORA78, GNG3, SNRPF, FBH1, WNT10A, PCNA-AS1, ANKFY1, PTCD3, WDR89, WDR55, SLAMF8, MKS1, RALA, ZFYVE19, E2F8, ADARB1,
TMBIM1, TP53I13, HEXIM1, DUSP15, MGMT, LINC02913, TEX22, ZKSCAN8, PRPSAP2, FGF18, MOSPD3, MYBBP1A, PLA2G4F, SH3GLB1, MRPL12, RSAD1, PPP1R9B, TEC, PMS1, TMEM231, FGGY, LIMK2, DCAF12, CCDC7, YJU2B,
DCLRE1C, RAB35, NAP1L1, ALAD, MTREX, FAM229B, ATP8B3, ITSN1, ORC4, GRWD1, ERCC3, SP2, MIR130B, INTS15, APOA1, TRIM3, RGS2, PXK, GNL3L, RAE1, NDUFC1, IFT122, ATF1, SURF2, COPS5,
TUT1, PRKAR2A, SEC22A, ANP32B, CA13, PIGK, SET, HCFC2, EMX1, PLEKHA2, ZBTB17, FDXR, PPIL6, KLHL3, MAPKAPK5-AS1, SNORD93, ACTL10, PNPLA8, RBM6, INKA1, SEC24B, CNNM2, ERAP2, ELK4, TIMMDC1,
TOM1, GRK6, AHI1, DDX11, MIR106B, TMEM101, DTD2, UQCRC1, DIS3, ACP5, SMNDC1, TNFRSF10C, TMEM53, ZNF274, GALE, LSR, MAP9, TNFSF14, MIR3158-1, AHSA2P, MRPL11, JAK2, BCAN, MEX3A, SNORD15A,
TBC1D9, DPH3, C1RL, TSFM, POR, ZBTB44, ZFX, ZGRF1, MCM2, MIR4521, SNORD30, PSD4, MOCS3, ZFPM1, SLC25A35, MIR132, TRIM65, RAMP2, VPS37B, SMO, ITPR3, MED16, PIK3R2, ALYREF, AARSD1,
SYT7, FBXL20, RBL2, SNORD25, NUDT5, SLC35E4, RPL36AL, CCR10, CCZ1B, NACA, MAU2, GCHFR, EI24, STRADA, FAHD2A, ZNF322, NUFIP2, POMK, ASAH2B, LRRC42, GZMM, SLC30A1, HDHD2, SNRPG, NEDD8-MDP1,
SNORA50C, KIAA0232, GBA1LP, FBXL8, PRIM2, C12orf42, EIF2B2, UBXN2B, F2R, RPAP3, DENND6A, DPY19L3, CAPZB, SUCLA2, AFG2B, RITA1, ZNF366, ABHD18, LRRC43, CACNB1, GATC, ZAP70, ZNF180, CLOCK, BORCS6,
SSB, ARPC4, MAGT1, DLX2, SLC37A2, LMNTD2, PSMB10, PES1, NECTIN1, TMEM50A, SMS, SLC35B1, RIBC1, RPL10A, SERTAD1, CARMIL3, STEEP1, DLX3, BMAL2, SQOR, MRPL28, ST6GAL1, PAPOLG, NUP133, NRBP2,
RAB8A, SLC25A25, NT5C3A, RPE, KIF5B, RNASEH2B, CMC4, MIR320B1, MAPK1IP1L, RNF38, NUF2, CARF, ALS2, SIL1, NAXD, ELP3, UBE2D2, HSF4, PDZD8, PMF1, MCM3AP, NBEAL2, CAV1, CCDC69, COA8,
SFXN1, EMB, CHURC1-FNTB, PCOTH, SOX12, CSTB, USP12, UNKL, PDCD1, ANKRD52, ATG4D, SLC25A1, RNF187, SNORA16A, BRME1, TTC41P, WDR19, RPL36, ACTA2, SNORD101, TST, TADA1, FANCA, RPL37A, CAND1,
MANBAL, PPP1R12C, THUMPD2, LBR, MOAP1, MAPK3, TWF1, CSNK1G2, PKP4, LOC100289361, PRDM1, BCLAF1, MIR3191, RPS20, POLK, YWHAB, DIPK1A, BCL7C, PHPT1, YLPM1, ZBED3, PUS3, PPP3CA, SETMAR, ACADSB,
PTGIR, TLN2, BMF, ETFDH, TMEM14C, SNHG8, ATAD3B, RRAS, DPYD, UTP4, DYNC1H1, DNAJC11, OPRL1, TLR7, PTPRJ, CPS1, RAB5IF, WIPF2, YBX1, PCDHGA11, METTL14, PCED1A, ZBED8L, GOLGA7, NFATC3,
SLC10A2, RNF4, GRINA, RBIS, SIDT2, OPN3, MNAT1, STRN4, RCBTB1, COX5B, STK4, DRAM2, CD79A, CYB5R2, GUCD1, PARD6A, DENND2B, BAZ2A, HDAC7, NBEAL1, BCCIP, ACLY, RRP36, VPS18, ZBTB2,
UBE2G2, MIR3651, TOGARAM1, CEP55, PXYLP1, TECR, ABHD17A, SESTD1, SARS1, SLIRP, EEIG2, ASIC1, NR1D1, SCLT1, ARL5B, PHKG2, SAA2, KDM6B, MYL12A, DRC8, SLC37A3, INTS7, LOC100507577, PIP4K2C, MDN1,
TMEM8B, PDS5A, MOB3B, STXBP3, ENDOD1, HERC6, TMX4, GCAT, AP3M2, MSL2, MINDY1, GLRX2, TNRC6B, PRSS21, MIR4687, INPP5D, APIP, MXD4, SEPSECS, HTR1A, DBF4B, STK38, SNORA41, DYNLT4, ITPKB,
MAZ, SOCS2, MACC1, MAX, DTX3L, ADIPOR1, CD14, ZNF234, GIMAP1-GIMAP5, RPL37, GGNBP2, TSPYL1, DAPK2, CDCA2, NPC1, SERINC4, GMPPA, MRPL17, RAD52, ADPRM, ANTXR2, AHCYL1, ANGEL2, CD99P1, SP110,
ZNF181, MIR3184, KDM1A, TRMT2B, STIP1, ASF1A, STX8, CEP63, PROB1, SNORD47, EDDM3B, PLGRKT, ZBTB33, TBCCD1, SPIDR, CCDC50, EXOC3L4, TRIP12, SMG9, HSPA13, IRAK1BP1, NEK11, CNOT10, PPP2R3C, MBTD1,
RNU6ATAC, PRMT3, RBM48, LRRC20, FAM199X, LOC100131691, BTBD10, FAF2, FAM43A, BRK1, LDB1, TUBA1A, APOBEC3C, OCIAD2, B4GALT7, PDRG1, CDADC1, C3orf18, MIR27A, PDCL3, ST3GAL6, SNX27, ZFP64, NAT14, C8orf44,
TAF1B, VEGFB, TNIK, EXOSC7, RAB39A, TGFB3, TBCD, NOC3L, IL17A, TICAM2, PPFIBP2, TPK1, NEK2, DAPK3, PRDM4, CZIB, GNRHR2, MTVR2, PAK2, RNPEP, ATP6V0B, MRPS21, KLLN, RPS19, IL6R,
NCSTN, EIF1AD, STARD3NL, NPAS4, RHOF, MIR4471, LIME1, MTAP, SRRM3, FBXO21, SF3A1, EVI2B, OTX1, B4GALT3, GLCE, FLAD1, MAST3, LCTL, DUSP7, YWHAH, APAF1, RBMS3, MIR330, FAM168B, FGF2,
CBX5, LMBRD2, CD81, MIR1227, MIR4265, ELF4, NMRK1, TMEM272, HCN3, MIR1286, KLHL23, TMED3, ACP2, CX3CL1, CORO1B, CACTIN, PRRT3, MRS2, HYPK, EHBP1L1, KBTBD3, DNASE1L2, TBC1D17, RRP1B, DENND5B,
UBR7, TBCA, OSTC, PDIA6, LRRC36, E2F7, RMP64, RGS14, TRIM47, MON1A, CYB5B, CDKN1B, MMAA, HHEX, KIAA0040, ACAA1, SUCLG1, PYGO2, RTF2, PILRA, MIR3661, RETREG3, RTRAF, SLC30A6, PAICS,
ABCD2, NELFCD, YME1L1, SLC25A5-AS1, PCMTD2, SNHG20, ARFGEF2, C4orf46, TMEM38A, ENTPD6, HSPA14, POLR1E, NUP93, ZNF35, BMS1, TIMCC, TMEM221, NPDC1, ACTRT3, CASTOR3P, CDK17, SEM1, STPG2, KHDRBS1, SLC66A1,
CCND1, RUFY1, ZMPSTE24, AGBL3, ATP5MF-PTCD1, HSPA4, RAB21, GK5, PRELID3A, URB1, DHRS7B, VTRNA1-1, SAMD12-AS1, LRCH4, BLOC1S4, UBFD1, HTR5A, RNF115, GLCCI1, ZCCHC8, H4C16, USP51, IFRD2, BIK, MIR3158-2,
DNAJC30, SNORA4, XRCC3, MNT, ACAP2, BPNT2, H3C7, EIF2AK4, VIPR1, XRCC1, OTUD6B, PURB, CCL22, SHF, UNC79, RCC1L, IDE, FICD, SRSF5, CSPP1, RNF138P1, UNC13D, C9orf43, IRAG1-AS1, ZMYM2,
CARD9, IRF3, CXorf58, SP1, SPMIP4, DCUN1D2, SPATC1L, THOC7, NCLN, B3GAT3, TRIB3, ANKRD54, BAP1, SLC35D2, MPHOSPH6, LRRC8A, SNAP47, NSMAF, ACTL6A, FXR2, TMBIM6, ROMO1, GNB2, ANAPC2, EEF1G,
SPATA2, TRIM32, ZBTB45, PAG1, RALGAPB, TATDN2, HS2ST1, PLPP6, RPL41, ME2, AP3B1, CLEC7A, COG1, MAPK6, HLA-DPB2, PLLP, CHMP3, GSDME, NEDD1, OVCA2, DGKG, CKAP5, R3HDM1, LOC643339, ARB2BP,
PHF20, ARID2, CAMK2D, UTP11, ZFP90, LINS1, KIF27, CLCN3, BANF1, SMIM12, PRDX5, ZBED8, KDM7A, PPM1L, ZNF440, RPL22, IVD, PSMC3IP, ZFP36L2, CHTF8, TFDP1, PI4K2A, STKLD1, DUS4L, CFAP70,
PTMS, NEK9, ECI2, OIP5, ZDBF2, IL17C, BRPF3, INAFM1, RAC1, PRPF31, NEMP2, TNFRSF13B, PIGO, ALDH5A1, KRTCAP3, GNAI3, TAF5L, EEIG1, FLJ30679, HDDC2, DPCD, HCFC1R1, GSE1, ZNF326, RAD51B,
APOL6, SMCHD1, VPS35, POLH, WDR4, LDLR, HIRA, MIR548Z, RPL36A, SLC25A44, TTC12, MIR641, MZT2A, MIF4GD, OTULIN, TLR9, LOC153684, GJB2, SIPA1L3, ARCN1, PEBP1, SLC39A11, EIF5, CHTOP, COL6A4P1,
NUDT3, MINDY2, TCTN3, C11ORF48, SLC16A1, MUM1, RGS16, CCAR2, OSM, DHX15, METTL21A, RPL17-C18orf32, PPP6R2, NPM1, ATP11A, KCTD3, CAMK4, CCDC78, PGK1, ACSF3, GOSR2, FDXACB1, ZC3H14, GFI1, ZMYND10,
LRRC61, CCT6A2P, NCOA3, FKBP7, CCDC61, BECN1, CCNL1, GAD1, TIMM21, CDK6, SNORA81, RFESD, WIPI2, MRPL47, ENG, RPRD1B, SURF1, NDUFB2, ELOA, RHEB, SETD4, JSRP1, ANKRD13C-DT, MRPS6, SNX30,
PQBP1, HOXB4, PTCD1, ERGIC3, GPRASP3, MIR1207, KCNC4, STX7, PLEKHG2, MAN1A2, LOC155060, ATP11B, RPL34, PKD2L2, NSMCE3, PPP1R15A, SCRN3, ZNF146, GALR2, TES, GPBP1, LGALS17A, PITRM1, HES1, BATF2,
TXNDC11, USP10, GGA3, NUDT16, PGAM1, RNF40, SPOCD1, PSMD5, SLX4, MIR3667HG, BASP1-AS1, SEMA7A, PARPBP, WDR76, SUV39H1, ADM, BRAF, SNORD37, TOP3B, FNTB, LLGL1, PLEKHG7, MLYCD, KLHL32, AGA,
LOC100507346, RPS14, EDEM3, SYF2, N4BP2L2, RNF121, GIGYF2, RNF208, MACO1, MAN2C1, SF3B3, SERPINE1, EPCIP-AS1, LSM5, ORMDL1, HK3, PTRHD1, TRIM59, PALS2, C16orf95, ACTMAP, RER1, LOC100630918, CLCF1, MGAT2,
CFAP251, EMC4, PTBP1, GIMAP5, NOD1, MIR4795, RRP7BP, PREP, DUSP10, DCTN4, CDC6, SKP2, TEP1, DECR1, SERGEF, PIGG, PLEKHN1, RBAK-RBAKDN, ZNF302, MBD6, ARFIP1, MIF, TCEANC, PGM1, CCNT2,
PDHB, CENPO, IQCK, HNRNPU, IBTK, UBE4B, DAZAP1, TRIM13, ESRP2, FLJ37035, BOD1L1, UBB, SPTSSA, C2CD2, WDR13, SCAND1, SNX6, SLX4IP, YPEL5, LTAP1, DGKH, ISCA1, ASB2, TRIM24, B3GALT4,
IFI35, ALG10, DNAJA1, CABYR, USB1, KCNK7, MANF, COPS8, PLAU, TFF1, PLPP5, GPR108, RPS24, AP1G2, CES2, BCL7B, MUTYH, AP3S2, STX11, MAGOH, PEX16, NIFK, SLC39A14, FKBP5, CLCN7,
STING1, CLHC1, DISC1, POLR3GL, ABHD10, STYXL1, UCKL1, TMEM95, FLJ13224, METRNL, LPAR2, CYP46A1, NCR3LG1, AP1G1, AVPR2, RNF20, FASTK, HPSE2, MIR7-3, ZEB1, IL4I1, BAZ2B, RFXAP, FAH, HNRNPA1P10,
GJA3, LOC100128682, NCAPH2, MSANTD1, MOSPD1, ROCK1, GPR132, NANS, PROSER1, CFAP418, AGPS, TRIM69, CSGALNACT2, KCND2, D2HGDH, FLI1, MRPL27, DNAJC16, SNRPB, TTC33, NADK, FBXO39, TYMSOS, EPB41L2, RBM39,
TPMT, TAS1R3, ZGPAT, FAM133B, BLVRB, PRKCB, SNORD49A, MICU2, AURKB, LOC728743, TM9SF4, REEP4, H2BC9, ADPRH, DEF6, ACOT7, AGO3, SS18L1, GSDMD, SLC2A8, CLCC1, IL27RA, UCP2, MBOAT1, INPP5F,
ARHGAP22, ANKRD13C, LRPAP1, PHF12, DVL2, SCAP, SCAND2P, SYS1-DBNDD2, MINPP1, PRDM15, H3-3A, INSRR, HSPG2, P2RY12, CCNE1, SNHG12, PUS10, EAF1, VCF2, ZNF397, SGO1, NDUFB9, KRTAP5-8, METTL25, SEPTIN9,
SH3GL1, MAVS, LOC100130093, RSBN1L, NHP2, GPR137B, SELENOF, PDK2, LRP6, PRKCD, LOC653486, METTL18, RAB1A, VPS50, MTHFD2L, NSMCE1, TFIP11, OSGEPL1, MIR1204, ETNK1, RAP2B, ELP6, SNORD83A, SLC9A1, UQCC5,
SCFD1, MIR3662, ECHDC1, CDC50A, PTGES3, JMJD8, LOC283194, TXN, CDKL3, TMEM183BP, EMG1, TTLL4, CLTCL1, SF3A2, CGGBP1, DYRK1B, ZBED11, PC, PSME4, C9orf78, ZNF136, TRAFD1, TNFRSF10D, PNPLA7, TRIO,
MIR943, ACY1, SCD, SPTLC1, LOC100129518, EML3, DERA, UBE4A, KCTD19, SUN2, BBX, SLC35G1, FAM117B, CEP120, PSMC6, ZNF384, SFT2D2, NFAT5, CFP, FAU, MICAL1, NUP155, PGM2, RPL39, ZBTB11,
STAB1, XXYLT1, RPL7, MIR3124, SHC1, WDR83, STIL, SLC8B1, METTL15, ATP8A1, CCND2, GPX4, RHOT1, LNX2, RPL27A, NMI, INTS13, SPRED2, ELOVL6, HDAC6, ASH1L, DNAJB12, SLC2A1, ZNF419, PPM1M,
VPS72, C11orf91, AKAP8L, GALNT4, HGS, GAA, MPC2, TMED9, CDYL2, EAPP, UBOX5, IDNK, LCA5L, MCUR1, AGPAT4, DCAF17, MRPL53, DLG4, LRIG3, H2AC21, ODAD4, TP53BP2, SNORD46, VIM, PDIA3,
USF3, DNPEP, TPP1, HACL2, PGAM2, IFIT5, ITGAV, SP140, PIGV, IRF1, ARMC7, GNA13, TCP1, EGR4, TMEM150A, ESYT1, ADGRE5, CYTH4, KIAA1328, PRKAR1A, MXD1, TXLNG, RPL38, LOH12CR2, PRDM7,
TUBB4B, TIGD7, NEMF, PHLDA2, PPFIA1, CATSPER4, RBM14, PLEKHF2, CBX3, APMAP, PLEKHA8, KAZALD1, TOMM20, CSF1, NOL12, KMT2E, SPATS2, DTNBP1, RNPEPL1, RAD23B, FNDC3A, PSPC1, LRRC58, UXT, KLHL12,
RSF1, KDM4B, PHF21A, GALNT10, GHDC, E2F6, PEDS1-UBE2V1, C1orf54, RMDN3, SNHG5, RRP15, SFXN3, RSU1, HDIP1, MIR1470, MAN2A2, MRPL24, RNASE4, RCL1, BRIP1, RTN3, GORASP2, CDIP1, PABIR2, GAB2,
TCEAL1, C1orf185, FSD2, CLEC17A, MTERF2, RHBDF2, UBR5, KATNIP, RNF145, DCP1A, PDP2, SLC71A3P, POU2F2, CDC20, SNX11, CARD19, KLHL17, SNORD54, SLC43A3, HNRNPUL1, SCYL3, PMPCA, OXSM, MOB1B, TIGD3,
SDC1, MCF2L2, PPP6C, MLEC, RACK1, CTNND1, POP5, H2BC7, TRAPPC6B, LINC01547, SFSWAP, ERC1, HFE, CFL2, SKP1, MIRLET7I, ABCC4, CNOT12, CALU, ZDHHC8, BTAF1, LONP1, SMC6, POLDIP2, LGALSL

Link: http://www.ncbi.nlm.nih.gov/gene/57504
